Human rhinovirus B4 1B (VP2)
Homo sapiens, Enrichr library Virus-Host PPI P-HIPSTer 2020

Set type: human proteins that interact, or are predicted to interact, with a virus or viral protein
Resource: http://phipster.org/

Genes (33):
- APP (amyloid beta precursor protein)
- B2M (beta-2-microglobulin)
- BRCA1 (BRCA1 DNA repair associated)
- C4BPA (complement component 4 binding protein alpha)
- CD101 (CD101 molecule)
- CD46 (CD46 molecule)
- CD55 (CD55 molecule (Cromer blood group))
- CD8A (CD8 subunit alpha)
- CSMD1 (CUB and Sushi multiple domains 1)
- CSMD2 (CUB and Sushi multiple domains 2)
- CSMD3 (CUB and Sushi multiple domains 3)
- CSNK2A1 (casein kinase 2 alpha 1)
- ELAVL1 (ELAV like RNA binding protein 1)
- FN1 (fibronectin 1)
- GRB2 (growth factor receptor bound protein 2)
- ICAM1 (intercellular adhesion molecule 1)
- IGSF3 (immunoglobulin superfamily member 3)
- LAMA2 (laminin subunit alpha 2)
- NPM1 (nucleophosmin 1)
- SELP (selectin P)
- SFN (stratifin)
- SRC (SRC proto-oncogene, non-receptor tyrosine kinase)
- STAT1 (signal transducer and activator of transcription 1)
- STAT3 (signal transducer and activator of transcription 3)
- SVEP1 (sushi, von Willebrand factor type A, EGF and pentraxin domain containing 1)
- TIMD4 (T cell immunoglobulin and mucin domain containing 4)
- VCAM1 (vascular cell adhesion molecule 1)
- YWHAB (tyrosine 3-monooxygenase/tryptophan 5-monooxygenase activation protein beta)
- YWHAE (tyrosine 3-monooxygenase/tryptophan 5-monooxygenase activation protein epsilon)
- YWHAG (tyrosine 3-monooxygenase/tryptophan 5-monooxygenase activation protein gamma)
- YWHAH (tyrosine 3-monooxygenase/tryptophan 5-monooxygenase activation protein eta)
- YWHAQ (tyrosine 3-monooxygenase/tryptophan 5-monooxygenase activation protein theta)
- YWHAZ (tyrosine 3-monooxygenase/tryptophan 5-monooxygenase activation protein zeta)
